Organism: Drosophila melanogaster
Source: Alliance of Genome Resources disease annotations
Evidence codes: IEA electronic annotation

Associated genes (1):
- Sur (Sulfonylurea receptor): implicated via orthology, IEA based on ABCC8 (Hsa)

Disease: transient neonatal diabetes mellitus 2
A transient neonatal diabetes mellitus that has material basis in heterozygous mutation in the ABCC8 gene on chromosome 11p15.
Identifier: DOID:0061174
Synonyms: TNDM2
Parent terms: is a autosomal dominant disease; is a transient neonatal diabetes mellitus
